Phenotype: increased aggression towards male mice
Species: Mus musculus
Database: Mouse Genome Informatics, Mammalian Phenotype annotations of single-gene genotypes
Description: when compared to controls, subjects exhibit greater than the normal level of domineering, assaultive posture and/or hostile physical action toward male mice
Identifier: MP:0001354
Synonyms: aggression towards males
Parent terms: is a increased aggression towards mice

Genes whose perturbation gives this phenotype (18):
- Adora2a (adenosine A2a receptor): Adora2a<tm1Map>/Adora2a<tm1Map> PMID:9262401
- Bdnf (brain derived neurotrophic factor): Bdnf<tm1Flee>/Bdnf<tm1Flee> PMID:17023662; Bdnf<tm1Par>/Bdnf<+> PMID:17023662; Bdnf<tm1Par>/Bdnf<+> PMID:10611369
- Clic5 (chloride intracellular channel 5): Clic5<jbg>/Clic5<jbg> PMID:20357015
- Comt (catechol-O-methyltransferase): Comt<tm1Kara>/Comt<+> PMID:9707588
- Crtc1 (CREB regulated transcription coactivator 1): Crtc1<Gt(XK522)Byg>/Crtc1<Gt(XK522)Byg> PMID:22592058
- Esr2 (estrogen receptor 2 (beta)): Esr2<tm1Unc>/Esr2<tm1Unc> PMID:11114183
- Gcnt4 (glucosaminyl (N-acetyl) transferase 4, core 2 (beta-1,6-N-acetylglucosaminyltransferase)): Gcnt4<tm1.1Jxm>/Gcnt4<tm1.1Jxm> PMID:19349303
- Gprasp2 (G protein-coupled receptor associated sorting protein 2): Gprasp2<tm1.1Jpe>/Y PMID:30926797
- Grn (granulin): Grn<tm1Mni>/Grn<tm1Mni> PMID:17764761
- Hnmt (histamine N-methyltransferase): Hnmt<tm1a(KOMP)Wtsi>/Hnmt<tm1a(KOMP)Wtsi> PMID:29162912
- Htr1b (5-hydroxytryptamine (serotonin) receptor 1B): Htr1b<tm1Rhn>/Htr1b<tm1Rhn> PMID:8091214
- Il6 (interleukin 6): Il6<tm1Poli>/Il6<tm1Poli> PMID:9875345
- Maoa (monoamine oxidase A): Maoa<Tg(H2-K1-Ifnb1)8Seif>/Y PMID:7792602; Maoa<K284stop>/Y PMID:18418249
- Nos1 (nitric oxide synthase 1, neuronal): Nos1<tm1Plh>/Nos1<tm1Plh> PMID:7477374; Nos1<tm1Plh>/Nos1<tm1Plh> PMID:11158630; Nos1<tm1Plh>/Nos1<tm1Plh> PMID:11235982
- Ptger1 (prostaglandin E receptor 1 (subtype EP1)): Ptger1<tm1Sna>/Ptger1<tm1Sna> PMID:16247016
- Tomt (transmembrane O-methyltransferase): Tomt<m1Btlr>/Tomt<m1Btlr> PMID:18794526
- Tph2 (tryptophan hydroxylase 2): Tph2<tm1Mca>/Tph2<+> PMID:18212115; Tph2<tm1Mca>/Tph2<tm1Mca> PMID:18212115
- Zeb1 (zinc finger E-box binding homeobox 1): Zeb1<Tw>/Zeb1<+> PMID:13539273
